Set: Severe Hypoglycaemia
Species: Homo sapiens
Database: Harmonizome dataset DisGeNET Gene-Disease Associations
Link: https://www.disgenet.org/browser/0/1/0/C4728082
Set type: disease
Association: gene-disease associations curated from genetic association studies
Measurement: genetic association by data aggregation from genome-wide association and other genetic association studies

Genes (35):
ABCC8, ACE, ADCY5, ADRB2, AGT, ANTXR2, APOE, AQP4, CYP2C9, DBH, DPP4, DSPP, EHMT1, G6PC1, GAD2, GCG, GCK, GCKR, GIPR, GLP1R, GLUD1, GOLGA6A, IGF1, INS, INSM2,
NHS, OTX2, POMC, RCBTB1, REN, SLC5A2, SST, TAPBP, VPS13C, ZGLP1
